Organism: Candida tropicalis MYA-3404
Source: Gene Ontology annotations
Aspect: biological process
Evidence codes: IEA electronic annotation

Genes annotated directly: acts upstream of or within, IEA (22):
PPH3, PPT1, CPP1, CTRG_04695, PPS1, PTP3, PTC2, PHO15, PPZ1, MIH1, LTP1, PTC1, PPG1, PTC5, TEP1, CTRG_04870, CDC14, PTC6, PSY2, YVH1, PTP1, PTC4

GO term: protein dephosphorylation
The process of removing one or more phosphoric residues from a protein.
Identifier: GO:0006470
Synonyms: protein amino acid dephosphorylation
Parent terms: is a dephosphorylation; is a protein modification process
Child terms with annotated genes: peptidyl-tyrosine dephosphorylation (1)
